# trimethyllysine dioxygenase activity

Organism: Caenorhabditis elegans
Source: Gene Ontology annotations
Aspect: molecular function
Evidence codes: IEA electronic annotation

Catalysis of the reaction: 2-oxoglutarate + N(6),N(6),N(6)-trimethyl-L-lysine + O2 = 3-hydroxy-N(6),N(6),N(6)-trimethyl-L-lysine + CO2 + succinate.

Genes annotated directly (1):
- gbh-2 (Trimethyllysine dioxygenase, mitochondrial): enables, IEA

Identifier: GO:0050353
Parent terms: is a 2-oxoglutarate-dependent dioxygenase activity
